Organism: Schizosaccharomyces pombe
Source: PomBase single-locus phenotype annotations

Genes whose perturbation gives this phenotype (1):
- tor1 (TORC2 serine/threonine protein kinase Tor1): tor1delta (deletion, Flow cytometry data) PMID:19546237

Phenotype: delayed onset of mitotic cell cycle arrest during cellular response to hydroxyurea
A cellular process phenotype in which the occurrence of cell cycle arrest in response to hydroxyurea exposure begins later than normal. Normally, cell cycle progression is slowed or arrested transiently following exposure to hydroxyurea.
Identifier: FYPO:0005188
Synonyms: delayed cell cycle arrest during cellular response to hydroxyurea; delayed cell cycle arrest in response to hydroxyurea; delayed onset of cell cycle arrest during cellular response to hydroxyurea during vegetative growth; delayed onset of mitotic cell cycle arrest during cellular response to HU
Parent terms: is a decreased cell cycle arrest in mitotic G1 phase in response to nitrogen starvation; is a abnormal cellular response to starvation during vegetative growth; is a abnormal mitotic cell cycle regulation during cellular response to hydroxyurea
